# ammon gyrus development (GO:0021541)

Organism: Mus musculus
Source: miEAA, GO Annotations indirect mature

microRNAs (4):
mmu-miR-181a-5p, mmu-miR-30e-5p, mmu-miR-342-3p, mmu-miR-377-3p
